Organism: Homo sapiens
Source: DoRothEA, low-confidence levels D and E
Confidence scale: A (highest, curated) to E (lowest, predicted from motifs or co-expression)

Confidence E, positive mode of regulation (211):
ABRA, ADARB2, ADH1A, AIMP1, AKAP9, APC, APTX, ART4, BICRAL, BLVRB, BTBD8, C16orf78, CACNB1, CAPN6, CARD10, CAST, CCDC144A, CCDC180, CCPG1, CDC50B, CDC7, CDH18, CDKN2C, CFAP91, CHMP6,
CHSY1, CLCN5, CLEC4D, CNOT1, COG6, CPSF4L, CRACDL, CREB5, CREM, CRISP2, CSMD1, CSMD3, CSN1S1, DAAM2, DBF4B, DCBLD2, DCX, DDIT4L, DDX11, DEPDC5, DHX57, DLD, DLGAP1, DMTF1, DTNB,
DUXA, ELP1, ERC2, ERICH3, ERN1, ERVW-1, FBXO9, FOXP2, FYN, GALNT16, GDF2, GLYATL3, GOLGA4, GOLM1, GOPC, GPRC5C, GREB1, H1-5, HAPLN1, HCRT, HIPK1, HMGCS1, HNRNPC, HTR3A, IMPG2,
INSC, IQSEC1, KCNA3, KLHL14, KPNA2, KRT25, KRTAP10-8, KRTAP22-1, LAIR1, LAIR2, LIX1, LRIG1, LRRC70, LUZP2, MAK, MAP2K5, MAP4K4, MAPK10, MARK3, MCTS1, MEPE, MGST1, MINDY2, MITF, MMS19,
MT4, MTFR1, MTMR6, MTMR7, MYOM3, NCBP3, NDNF, NEURL3, NHSL3, NPVF, NTRK2, NXPH1, ODAD2, OPA3, OR2B2, OR51B2, OR5H14, OR5H6, OR5M9, OR8D4, OR9Q2, OTX2, OVOL1, PABPN1, PAK1,
PCM1, PHF12, PHF19, PHIP, PHOX2B, PICALM, PIN4, PLA2G2E, PPP2R2A, PPP6R3, PRMT6, PRR4, PTDSS1, PTPN12, QTRT2, RAB27A, RAE1, RECK, REXO5, RGS22, RIMS2, RIOX2, RNF111, ROBO2, RXYLT1,
SALL4, SCAF4, SCO1, SEC31A, SERPINB4, SGSH, SH3KBP1, SIAH1, SIK3, SLC12A5, SLC26A3, SLC46A3, SLC7A13, SLITRK5, SMR3A, SMR3B, SNX2, SOX6, SP7, SPAG6, SPATA6L, SPN, SPTBN4, SRSF5, SYBU,
SYCP2L, SYTL2, TAF9, TAFA1, TAOK1, TAS2R7, TAS2R8, TFAP2A, TJP2, TLE4, TMEM217, TMEM222, TMEM40, TMOD2, TNRC6C, TOMM40, TRIQK, UBE2D3, UBR4, USP11, VARS2, VRK3, WIPF2, YME1L1, ZFHX3,
ZFP64, ZKSCAN3, ZMPSTE24, ZNF428, ZNF473, ZNF550, ZNF559, ZNF652, ZNF706, ZNF853, ZPLD1

Transcription factor: VSX2 (visual system homeobox 2)
